Organism: Homo sapiens
Source: Enrichr library Rummagene signatures
Set type: gene sets mined from supplementary tables of open-access papers
Resource: https://rummagene.com/

Labelled up (86):
CA2 HUS1B CSF2 LRRC39 BDKRB2 PCDHA10 TLR2 CLDN14 KCNN2 NOD2 IGSF10 SLC24A5 PCDHA3 JAG1 AMY1C ZNF595 TP63 TMEM158 KCNF1 CENPE CYGB AMY2B DNAH8 ABCA9 PRR16
ZNF490 EGR1 NOXA1 SELE AMY1A SLC25A27 ZNF716 MLANA CCDC152 CX3CL1 CCL20 SP6 TRAF1 ZNF708 SESN3 GALNT3 CCDC146 AMY1B RBM44 ADAMTS4 ZNF117 NR4A3 LIF VCAM1 SEMA7A
IL1B MRGPRX3 CFAP44 AS3MT ACRV1 ZNF732 ZNF728 TEX15 NR4A1 MRGPRX2 C1QTNF1 PCDHA1 AMY2A TMCC2 C2CD4A ZNF90 HSD17B3 VIP NCF4 CD83 SHISAL1 GAS2 ZNF726 IL34 CCDC39
ZNF718 CD37 PCDHA11 EPPK1 LRGUK KCNJ13 ICOSLG ACKR3 PLCB4 RND1 IMPG1

Gene set: PMC3281071-pone.0031229.s006.docx-0-Table S6 Top 50 Up- And Down-Regulated Genes With Alternative Promoter Usage In Thrombin Treated HMVEC Cells
Study: PMC3281071
